Organism: Drosophila melanogaster
Source: FlyBase phenotype annotations (phenotypic class, or the anatomical structure affected)

Genes whose perturbation gives this phenotype (1):
- RpS5b (Ribosomal protein S5b): RpS5b<CRISPR> (oogenesis stage S7) PMID:34495316; RpS5b<CRISPR> (oogenesis stage S8) PMID:34495316

Phenotype: posterior terminal follicle cell
Follicle cell found relatively close to the posterior polar cells of the egg chamber. They signal back to polarize the oocyte cytoskeleton. Along with the main body (oocyte associated) follicle cells they form a columnar epithelium from stage 10, which deposits eggshell components.
Identifier: FBbt:00048554
Synonyms: posterior main body follicle cell
Parent terms: is a terminal follicle cell
